# procentriole replication complex

Organism: Sus scrofa
Source: Gene Ontology annotations
Aspect: cellular component
Evidence codes: IEA electronic annotation

A protein complex that acts as a chaperone or scaffold for centriolar proteins during the maturation of the procentriole. Some of its members may become integrated into the growing centriole. Examples are the CPAP(CENPJ)-STIL complex, CEP192-PLK4 complex or CEP152-PLK4 complex in vertebrates.

Genes annotated directly: part of, IEA (6):
- SASS6 (SAS-6 centriolar assembly protein)
- CPAP (centrosome assembly and centriole elongation protein)
- CEP192 (centrosomal protein 192)
- STIL (STIL centriolar assembly protein)
- PLK4 (polo like kinase 4)
- CEP152 (centrosomal protein 152)

Identifier: GO:0120099
Parent terms: is a protein-containing complex; part of cytoplasm
